Organism: Homo sapiens
Source: ChIP-Atlas target genes
Method: ChIP-seq peaks within 1 kb of the transcription start site, averaged over public experiments; at most 1,000 genes are listed

Genes ranked by mean peak score (1000):
IQSEC3, NPAS4, XKR7, HTR5A, RAB37, CELSR3, CPLX2, L1CAM, GLRA1, RANBP3, BARHL1, CHGB, MAPK8IP2, SNAP25, EPHA10, NTSR2, INSM2, CCDC92B, UNC80, SCRT1, LHFPL5, PTPRS, HPCA, MTRNR2L2, HES3,
OGDHL, MMP24, SLC7A6OS, PRMT7, CHRNB2, SCRT2, SRRM3, KLF11, GCFC2, GDAP1L1, STMN3, LEMD3, PMS2, AIMP2, KATNA1, SEZ6, NPPB, VGF, SLC12A5, ABCC6, STX16, MARCHF4, CHRM4, H4C12, KDM3A,
IKZF3, SLC39A3, CHGA, PGBD5, CDIP1, AATF, ANKRD36, DNAJC6, ANK1, MTRNR2L8, ODC1, PTPRN, TMEM181, TIGD1, EIF4E2, DTD2, RMND5A, KCNK12, CEP295, RABGGTA, PUM2, ANKRD36C, MFF, SST, RNF130,
GRM1, HEMK2, GRIA2, EVI5, SCGN, PDE1C, UBE2Q1, RBM28, HBQ1, PMVK, KANSL3, HMGA1, NEURL2, CTSA, VWC2L, CYB5R4, KCNH6, PET117, KAT14, RFC1, ACTL6B, CMTR2, TMX3, CCDC102B, ACAD9,
DPY19L4, PDE4C, BICDL1, NOC3L, PSMF1, GRM2, HDAC2, USP14, LRRC59, CERS6, ABCA3, USPL1, HMGB1, TINF2, G6PC3, HECTD1, STK25, USP37, CNOT9, PEX3, CNPY3, ADAT2, CPQ, SF3A2, PLEKHJ1,
SLC25A10, SCFD1, PTDSS1, MTERF3, ENO1, PIK3R3, NRSN1, NSFL1C, SVOP, MED23, DDX1, COPS6, TBC1D13, CCDC88A, CCNL1, RAD54L2, PCNA, HEATR5A, WTAP, SOD2, POLR2J3, CCDC107, MRPL44, TMEM179, TRIM67,
SYP, NME1-NME2, NME1, ZNF337, CDK5RAP1, SPOP, PPP1R3C, NSUN5, NUF2, ANAPC11, ALYREF, SLBP, NDUFAF5, ESF1, EPM2A, NID1, DIABLO, CRH, SLC25A36, TOMM5, TMEM106B, SLC25A13, FAM227B, DTWD1, SNRPB,
METTL9, GPR6, HDAC4, FRA10AC1, FANCL, RAD50, CLCN7, CENPA, SNRPB2, HNRNPF, TSEN54, SCAMP5, LMCD1, CASKIN2, PGRMC2, TRIM44, OPRM1, IPO4, AKAIN1, TRIM33, SGTA, PRKDC, MCM4, PTP4A2, TENT4A,
NPRL2, CYB561D2, TMEM186, PMM2, CPNE4, CNTRL, C5, IRF9, ANKAR, NHLRC1, ATP6V1B2, URGCP, UBE2D4, POLE4, MRPL21, IGHMBP2, SEC23A, LATS1, EIF4A3, EIF2D, PSMD3, CKLF-CMTM1, CKLF, RBM18, MRRF,
AARS2, RSPH3, MC1R, TEFM, GTF3A, CNPPD1, MLLT1, LRRC37A3, NCOA5, VARS2, SNRPD1, ENOSF1, RRP1B, HSF2BP, TUBGCP3, PLEKHM3, TPH2, OSBPL8, PHF1, NABP1, MTF2, ZSCAN30, UNC13A, RPS7, DDX56,
SAR1B, HS3ST2, FMNL3, ATIC, SLC25A21, RANBP2, TACO1, LAMP1, MTHFD2, EFCAB13, AIP, TOMM34, HRH3, WDSUB1, LDHA, AKAP10, SNAP47, JMJD4, GINS1, PARL, EBAG9, HES6, EEF2K, ZNF219, HHIPL1,
CCDC85C, PIP4P1, HDDC2, EIF2B3, AGPS, E2F6, DNAJC11, CPNE9, TSPAN10, NPLOC4, CTNNB1, WDR36, SEZ6L2, FAAH, ASPHD1, STAT1, EXOSC6, AAR2, WDFY1, REX1BD, MIPOL1, ARFGAP3, TCFL5, FITM2, CDC16,
PAQR4, VRK2, MRPL3, SCAF11, ZNF292, APMAP, H4C11, DNAH14, XRN2, ZNF23, ZCCHC3, SAYSD1, MTHFD1, TRIP4, PEDS1-UBE2V1, PEDS1, VSNL1, PHF3, NRL, NBPF1, ZC3H6, CLVS1, ZNF84, MPHOSPH10, MCEE,
GMCL1, WDR35, MTHFS, SMIM26, TSEN15, SF3A3, SCG3, MED31, KRI1, C17orf100, TMEM230, POLR2C, MLH3, MIA2, KIF16B, DRG2, UTP11, CWC25, CLK1, SRP68, SPAG4, HAAO, GPR78, POLR3E, MRPL38,
THUMPD2, HLCS, AP3B2, SP5, RRN3, XYLB, MOB4, DHRS4L2, MAP2K2, GTF3C3, PNPT1, BRMS1L, GGA2, GDAP1, DYNLT2, SLC35A3, ERMARD, CPPED1, SEH1L, ROMO1, NFS1, LRP2BP, CEP68, AP3S2, ANKRD37,
CIMIP6, OXSM, NHEJ1, NGLY1, ARL6IP1, TCAIM, PAQR7, LTV1, WFDC3, LDAH, DNTTIP1, MRPL40, HIRA, CFDP1, NMRAL1, HMOX2, EFHD1, DCP1A, DCAF11, TRMT6, MCM8, NME6, GDI2, BSN, HAPSTR1,
UBAP2L, LTAP1, TRMT61B, SMARCD2, GJA10, TMEM18, SYNJ1, LARP1, H4C3, ZGPAT, ARFRP1, AEBP2, RAB5IF, CTDP1, CRLS1, C6orf89, VAPB, NOP14, GRK4, NFKBIA, CDCA7, GOPC, NR1D1, CALM1, CACYBP,
LAP3, CLN5, ZCCHC7, STX18, SCAPER, SUPT3H, ALKBH2, RTF2, MDP1, TMEM242, RAP2B, WDR45B, METTL5, XKR9, LACTB2, ATP5F1E, PMPCA, NOL7, ENTR1, SOS1, RPL31, LTBR, MRPL39, LONP2, FAM163B,
ABCC11, SCAND1, BIRC6, SARAF, SRSF6, YTHDF1, PYURF, PIGY, MTIF2, HERC3, PYGB, XTBD1, ARFGEF2, TUBA1B, TTPAL, THNSL1, WASHC2C, SLC30A6, NDUFS7, RMDN2, ZSWIM7, TTC19, STK4, SNF8, TEX14,
RAD51C, NDUFAB1, MNAT1, TM9SF1, STAT3, TBCD, NAA20, SSNA1, RMND1, IDH3B, DCPH1, ANAPC2, PCNX4, SPRYD4, RNASEH1, KPNB1, KAT5, ZNF473, VRK3, TTC7A, MCFD2, GPCPD1, G2E3, CBFA2T2, SEC14L1,
KCNH4, IFT38, DHDDS, ZFPM1, EXOC2, ANO10, ABHD5, UBE2V2, COPS7B, ACY1, ZFYVE27, CAMLG, THUMPD3, PRMT5, OXA1L, LCLAT1, WASHC4, NDUFA12, GTF2H2C_2, GPR158, ABCF1, IARS1, PGCKA1, CASC3, C17orf75,
AGL, EAPP, PGLS, LONP1, CATSPERD, NDUFAF1, ERLEC1, ASB3, ABHD12, NPM1, LOC112694756, DDX18, RABL2B, ADPGK, NUP54, MRTFB, KMT2C, GZF1, FAM133B, TRAPPC6B, HM13, ZFR, THUMPD1, NANP, KIZ,
FAM177A1, DCAF10, AP5S1, SRP19, RNF115, POLR3C, PCMTD2, NCOA3, VPS16, PCED1A, SRSF2, RPL37, PTGES3, NFATC3, MFSD11, PIGF, INTS12, GSTCD, EBPL, CRIPT, USP4, SRSF1, NDUFC2-KCTD14, NDUFC2, C1QBP,
TTLL4, THOC3, GTF2H2C, ZSCAN12, RBM12, POLR1B, HMGN3, CPNE1, RPS20, PLD6, GPT2, GOT2, DHRS4, C14orf119, ACIN1, NCK1, FGFBP3, AHI1, MARCHF8, ATRN, AKR1A1, AGGF1, TVP23B, TAF7, RNF149,
EPB41L4B, SLC16A3, RPL5, RINT1, ZKSCAN2, RTEL1, BAIAP2, ABCB6, SPTSSA, ZBTB45, NDUFA10, BUD13, SLF2, SLC44A1, RPP38, PRLHR, FOXJ3, RNMT, NAGK, TSLIG3B, MIMS1, DNAJA2, ANKHD1-EIF4EBP3, ANKHD1, AGMAT,
SMARCAL1, SEC24A, OSTM1, FOCAD, ESYT3, USP42, TIGD2, SETD6, MAP1LC3B, FBXO31, TAF1B, R3HDM2, KIAA1958, HSDL2-AS1, ANKRD34C, ZNF783, ZNF451, PSMG4, PSME3, NOB1, USP30, TAB1, SNX17, SLX4IP, EIF2B4,
DUSP28, CSE1L, CCDC83, ANKMY1, NFAT5, SLX9, CCDC66, TRIM8, TASOR, SOX12, COPS8, ZNF644, ZBTB35, UBE2D3, TAOK2, SPHK1, EEA1, CISD2, SGF29, GTF2H2, FBXL17, EIF3B, KHDRBS1, QTMAN, ACSL3,
USP10, PHF20, GATAD2A, FUS, ASAP1, ERN1, DDX59, CDC73, ATR, PDPR, TDRKH, RBM45, NEU4, ALKBH3, THAP5, SURF6, PSMB5, PSMA1, PDE3B, DNAJB9, LUC7L, ITPRID2, AVPI1, FEM1C, ARL2BP,
TTC4, TARS3, ORC5, CTDSPL, H1-4, EMC8, COX4I1, CISD1, APOB, MRPL53, KCTD5, DRAM1, PPP1CB, MSH6, RUNDC3A, MTMR2, HEXA, CSTF1, BCL7C, AURKA, TOP3B, NDUFS3, LSM2, KBTBD4, GGACT,
DNMT3A, BAG2, TMEM169, SLC45A4, PPP1R3E, PIMREG, PECR, NUBP1, MRPS31, ZNF628, EMC9, UGGT1, TRIM26, CTXN1, RPL10A, HSPE1-MOB4, HSPE1, HSPD1, TBL3, CHEK1, RPL37A, TXNDC9, RSL1D1, MRPL58, EIF5B,
CEP131, ZNF280D, FOXRED2, FANCA, ARPP19, YARS1, SMC3, S100PBP, PRKRA, PJVK, FAF1, DBI, C2orf76, TMEM222, EZH1, TRMU, TBC1D15, SLC24A1, R3HCC1, OPA1, MSL2, INTS14, GOLIM4, CCDC86, RFESD,
PSMD12, DUS1L, DCPS, CKMT1B, ATP7B, ALG11, UCKL1, FAABTP, KIFC1, H1-10, CARMIL3, WASHC1, TNS1, PRRC2B, POU4F1, TMEM177, RTN2, PRICKLE4, PREPL, PM20D2, MARCHF11, FRS3, DNER, CEP120, CAMKMT,
BCL7B, WRNIP1, USH1G, OTOP2, FILIP1L, EFTUD2, DIS3L2, DNAAF19, TMEM268, SMAD5, GORASP2, VPS29, VDAC3, VAMP1, RAD9B, RAD9A, PSMD7, PKP4, NECAP2, MEST, EIF3J, RPS15A, PITRM1, ETS2, COMMD1,
CCT4, CCNC, ARIH1, RABGEF1, PRMT9, MTHFD1L, INPP1, CMTR1, TBC1D19, SLC25A51, MRPS34, MRPS2, GOLGA8A, EME2, EDC4, PIERCE1, ARL8B, SRP54, RPS3A, NFYB, ASB6, SULT6B1, MTX2, IST1, DRAP1,
COCH, CEBPZOS, C11orf68, BCL2L11, RPL27, NT5C, NUCLEOLIN, MTG1, FAM120B, DDX19A, ATXN1L, SLC7A5, EIF3A, ATXN2L, ADGRG6, ARL14EP, ARHGDIA, SECISBP2L, RFC5, GID8, DIDO1, ADAM17, ZNF696, TANK, COG7,
BMS1, ACTR3, MZT1, BORA, VTA1, RIOK1, NMBR, CNN3, CAGE1, TOB2, SNX5, NOP9, MGME1, DHRS1, CSPP1, C4B_2, C4B, TRPC4AP, TMSB10, TBCB, RBL1, PPP3CC, POLR2I, SUN2, SCNN1G,
MXD1, EXD2, TOP1, SUGP2, PLEKHG4, MYH7B, GSS, ERCC5, ELOVL3, ARMC6, ACTR5, XKR4, VPS33A, TAF3, PMS1, PIKFYVE, PIGU, ORMDL1, MRPS18C, MAN2C1, HELQ, GTF2H3, EIF2B1, ZSCAN9, USP36,
SNAI1, RNF141, CCDC68, WIPI2, TMEM41A, SUMF2, SNRPC, RAB4A, MRS2, MARCHF7, EXD1, CPSF1, CHP1, RHOT2, ALDH3A2, SPNS1, MOGAT1, DCLRE1B, AP4B1, MED4, HOMEZ, AURKAIP1, ACSL6, WDR48, SCN11A,
PPFIA3, PALB2, NAE1, DCTN5, CC2D1A, C19orf73, BRME1, VPS25, UCHL5, TSN, RO60, RNF227, FERMT1, UTP18, MBTD1, KCNB1, CYP27A1, ACYP2, TMX4, TMEM170B, STEAP1, NPDC1, ESCO1, COPS7A, CHAMP1,
TMA16, RTTN, RTL10, PARP1, MAVS, HSF4, GNB1L, BIRC2, AMER3, PBLD, MBD3, MANBAL, LRIF1, KDM1A, IMPDH2, HNRNPH3, POFUT3, EPHX2, ZNG1B, TTI1, RPRD1B, RNF187, NUS1, MCU, LARS2

Factor: ZMAT3 (zinc finger matrin-type 3)
